# orexigenic neuropeptide QRFP receptor binding

Organism: Canis lupus familiaris
Source: Gene Ontology annotations
Aspect: molecular function
Evidence codes: IBA biological aspect of ancestor; IEA electronic annotation

Binding to an orexigenic neuropeptide QRFP receptor.

Genes annotated directly (1):
- QRFP (pyroglutamylated RFamide peptide): enables, IEA; IBA

Identifier: GO:0031854
Parent terms: is a neuropeptide receptor binding
